Organism: Homo sapiens
Source: MSigDB 2026.2.Hs, Human Phenotype Ontology

Members (254):
ABCB11, ABCB4, ABCC2, ABCD3, ACADVL, ADAMTS13, ADAR, AKR1D1, ALDOA, ALDOB, ALG6, ALG8, AMACR, ANK1, ANKRD11, APC2, ARL13B, ATP11C, ATP6AP1, ATP6AP2, ATP7A, ATP7B, ATP8B1, BAAT, BRCA1,
BRCA2, CA5A, CALR, CASK, CASR, CDAN1, CDIN1, CDKN2A, CILK1, CLDN1, COG7, COX4I2, CPA1, CPOX, CTCF, CTRC, CYP27A1, CYP7B1, DCDC2, DEF6, DGUOK, DHFR, DPAGT1, DUOX2, DUOXA2,
DZIP1L, EIF2AK3, EPB41, EPB42, ETFA, ETFB, ETFDH, F5, FCGR3B, FLI1, FLNA, FOCAD, FOXE1, G6PD, GALE, GALK1, GALM, GALT, GCLC, GH1, GLI2, GLRX5, GPI, GPR35, GYPC,
HBB, HBG2, HESX1, HK1, HMGCL, HNF1B, HSD3B7, HTRA2, HYOU1, IARS1, IER3IP1, IFIH1, IFT56, IL12A, IL12RB1, IL18BP, IL2RG, IRF5, ITPR3, IYD, JAG1, JAK2, KCNN4, KDM6B, KIF12,
KIF23, KLF1, KMT2D, KMT2E, KRAS, KRT18, KYNU, LBR, LHX3, LHX4, LIPA, LPL, LRP5, LRRC7, LSM11, LSM7, LYN, LYST, MCCC1, MED12, MMACHC, MMEL1, MPV17, MST1, MTR,
MYO5B, NAA10, NBAS, NEK8, NKX2-1, NKX2-5, NOTCH3, NPC1, NPC2, NPHP3, NR1H4, NSD1, OCLN, OPLAH, OTX2, PALB2, PALLD, PARS2, PAX8, PEPD, PEX1, PEX10, PEX11B, PEX12, PEX13,
PEX14, PEX16, PEX19, PEX2, PEX26, PEX3, PEX5, PEX6, PFKM, PIEZO1, PIGA, PKD2, PKHD1, PKLR, POLG, POLG2, POU1F1, POU2AF1, PPP2R5C, PRF1, PRKAR1A, PRKCSH, PROP1, PRPS1, PRSS1,
PRSS2, PSKH1, PTCRA, PTPN3, RAB27A, RABL3, RCC1, RHAG, RHCE, RHD, RINT1, RNASEH2A, RNASEH2B, RNASEH2C, RNU4ATAC, RNU6ATAC, RNU7-1, ROS1, SAMHD1, SCO2, SEC23B, SEC63, SEMA4D, SERPINA1, SKIC3,
SLC10A1, SLC16A2, SLC25A13, SLC26A4, SLC2A1, SLC30A10, SLC37A4, SLC44A1, SLC4A1, SLC51B, SLC5A5, SLCO1B1, SLCO1B3, SMAD4, SMPD1, SP110, SPIB, SPINK1, SPINK5, SPOP, SPTA1, SPTB, SPTBN1, STX11, STXBP2,
TBX19, TCF4, TCP1, TFAM, TG, TMEM63B, TNFSF15, TNPO3, TP53, TPI1, TPO, TREX1, TRHR, TRMU, TRPV6, TSHB, TSHR, TULP3, UGT1A1, UNC13D, UNC45A, UROS, USP53, VIPAS39, VMA22,
VPS33B, WDR83OS, YARS1, ZFYVE19

Gene set: HP_JAUNDICE
Jaundice. Yellow pigmentation of the skin due to bilirubin, which in turn is the result of increased bilirubin concentration in the bloodstream. [https://orcid.org/0000-0002-0736-9199]
Exact source: HP:0000952
